activation of cysteine-type endopeptidase activity (GO:0097202)
Mus musculus, miEAA, GO Annotations indirect mature

microRNAs (75):
- mmu-miR-10a-5p
- mmu-miR-10b-5p
- mmu-miR-1187
- mmu-miR-1195
- mmu-miR-1198-5p
- mmu-miR-1199-5p
- mmu-miR-124-3p
- mmu-miR-125b-5p
- mmu-miR-129-1-3p
- mmu-miR-129-2-3p
- mmu-miR-129-5p
- mmu-miR-133a-3p
- mmu-miR-134-5p
- mmu-miR-150-5p
- mmu-miR-155-5p
- mmu-miR-17-3p
- mmu-miR-185-5p
- mmu-miR-186-5p
- mmu-miR-1896
- mmu-miR-1943-5p
- mmu-miR-1b-5p
- mmu-miR-223-3p
- mmu-miR-23a-3p
- mmu-miR-24-3p
- mmu-miR-26a-5p
- mmu-miR-297a-5p
- mmu-miR-297b-3p
- mmu-miR-297b-5p
- mmu-miR-297c-5p
- mmu-miR-298-5p
- mmu-miR-29b-3p
- mmu-miR-3075-5p
- mmu-miR-3079-5p
- mmu-miR-3082-5p
- mmu-miR-3089-5p
- mmu-miR-3095-5p
- mmu-miR-3110-5p
- mmu-miR-339-5p
- mmu-miR-3471
- mmu-miR-3473a
- mmu-miR-369-5p
- mmu-miR-381-3p
- mmu-miR-425-5p
- mmu-miR-434-3p
- mmu-miR-466a-3p
- mmu-miR-466a-5p
- mmu-miR-466b-3p
- mmu-miR-466c-3p
- mmu-miR-466d-3p
- mmu-miR-466d-5p
- mmu-miR-466e-3p
- mmu-miR-466e-5p
- mmu-miR-466h-3p
- mmu-miR-466i-5p
- mmu-miR-466k
- mmu-miR-466l-5p
- mmu-miR-466m-3p
- mmu-miR-466o-3p
- mmu-miR-466p-3p
- mmu-miR-466p-5p
- mmu-miR-467g
- mmu-miR-511-3p
- mmu-miR-5119
- mmu-miR-5125
- mmu-miR-5127
- mmu-miR-5135
- mmu-miR-539-3p
- mmu-miR-665-3p
- mmu-miR-706
- mmu-miR-709
- mmu-miR-741-3p
- mmu-miR-7b-5p
- mmu-miR-876-5p
- mmu-miR-882
- mmu-miR-883b-5p
